Organism: Rattus norvegicus
Source: Rat Genome Database disease ontology annotations
Evidence codes: ISO sequence orthology

Genes annotated directly (2):
- Ercc5 (ERCC excision repair 5, endonuclease): ameliorates, ISO PMID:30417012
- Map3k1 (mitogen-activated protein kinase kinase kinase 1): severity, ISO PMID:24759887

Further genes annotated to more specific terms (3):
- Cdh1 (cadherin 1)
- Ctnna1 (catenin alpha 1)
- Kras (KRAS proto-oncogene, GTPase)

Disease: diffuse gastric cancer
A stomach cancer that is characterized by development of diffuse (signet ring cell) gastric cancer underneath the stomach lining.
Identifier: DOID:0080763
Parent terms: is a stomach cancer
Child terms with annotated genes: hereditary diffuse gastric cancer (3)
